# GOBP_SUCCINATE_METABOLIC_PROCESS

Organism: Mus musculus
Source: MSigDB 2026.2.Mm, GO biological process

succinate metabolic process

Members (10):
Abat, Aldh1a1, Aldh5a1, Gad1, Gad2, Sdha, Sdhb, Sucla2, Suclg1, Suclg2

Exact source: GO:0006105
